Organism: Homo sapiens
Source: miEAA, NPInter mature

microRNAs (56):
hsa-miR-103a-2-5p, hsa-miR-107, hsa-miR-1207-3p, hsa-miR-1208, hsa-miR-1270, hsa-miR-1275, hsa-miR-1303, hsa-miR-130a-3p, hsa-miR-130b-3p, hsa-miR-145-3p, hsa-miR-181b-3p, hsa-miR-182-3p, hsa-miR-202-3p, hsa-miR-203a-3p, hsa-miR-210-3p, hsa-miR-2115-3p, hsa-miR-25-3p, hsa-miR-26b-3p, hsa-miR-28-3p, hsa-miR-29a-3p, hsa-miR-301a-3p, hsa-miR-301b-3p, hsa-miR-3133, hsa-miR-3139, hsa-miR-3150a-3p,
hsa-miR-32-3p, hsa-miR-3202, hsa-miR-363-3p, hsa-miR-367-3p, hsa-miR-371a-3p, hsa-miR-376a-5p, hsa-miR-379-3p, hsa-miR-4262, hsa-miR-4295, hsa-miR-4310, hsa-miR-432-3p, hsa-miR-4328, hsa-miR-449c-3p, hsa-miR-451a, hsa-miR-454-3p, hsa-miR-4676-3p, hsa-miR-488-3p, hsa-miR-506-3p, hsa-miR-542-3p, hsa-miR-548k, hsa-miR-548n, hsa-miR-580-3p, hsa-miR-620, hsa-miR-625-3p, hsa-miR-708-3p,
hsa-miR-890, hsa-miR-892c-3p, hsa-miR-921, hsa-miR-92a-1-5p, hsa-miR-92b-3p, hsa-miR-935

microRNA set: GIT2
